Organism: Rattus norvegicus
Source: Rat Genome Database disease ontology annotations
Evidence codes: ISO sequence orthology

Genes annotated directly (1):
- Tnfrsf9 (TNF receptor superfamily member 9): ISO from OMIM; ISO from ClinVar PMID:17576681

Disease: immunodeficiency 109
A primary immunodeficiency disease that is characterized by onset of recurrent sinopulmonary infections in childhood and that has material basis in homozygous mutation in the TNFRSF9 gene on chromosome 1p36.
Identifier: DOID:0061078
Synonyms: IMD109; immunodeficiency-109 with EBV-induced lymphoproliferation; immunodeficiency-109 with Epstein-Barr virus (EBV)-induced lymphoproliferation; immunodeficiency 109 with lymphoproliferation
Parent terms: is a autosomal recessive disease; is a primary immunodeficiency disease
